2-Mercapto-4-phenylthiazole TTD 00000599
Homo sapiens, Enrichr library DSigDB

Set type: genes related to a drug: targets, kinase assay hits, perturbation signatures and literature links
Resource: http://tanlab.ucdenver.edu/DSigDB/DSigDBv1.0/

Genes (13):
IDO1, PLK1, KCNH2, KCNJ1, ALDH1A1, BAZ2B, KDM4A, HTR5A, PRMT1, KCNQ1, SLC12A5, MPI, EHMT2
